Organism: Homo sapiens
Source: Enrichr library ARCHS4 Kinases Coexp
Set type: genes whose expression correlates most with the named gene across public RNA-seq samples
Resource: http://amp.pharm.mssm.edu/archs4

Genes (299):
ABCB10P4, AC005077.14, AC005176.2, AC016712.1, AC073065.3, AC110926.4, AC156455.2, ADAMTS4, ADAMTSL3, ADGRD2, AFDN, AFMID, AGMAT, AHSG, AL354828.2, ALDH1A2, ANKRD62, ANKS4B, ANO7, AP4S1, APOM, ARHGAP22, ASGR1, ATP10B, ATXN2,
BPIFB2, BTBD19, BX004987.1, C11orf91, C15orf40, C2CD3, C4A, C4orf36, CA5A, CCDC183, CCDC24, CCNB3P1, CFAP97D1, CH17-64J14.4, CHDH, CHRNA7, CICP27, CLCN2, CLN3, CMB9-22P13.1, CNKSR3, COL27A1, COL28A1, COQ4, CPED1,
CREB3L1, CRPPA, CSPG4, CSPG4P12, CT47A12, CT55, CTAGE4, CTAGE6, CTB-134H23.3, CTB-167G5.6, CTC-281F24.3, CTCFL, CTXND1, DHRS2, DNAJC22, DUSP9, DUX4, DUX4L26, DUX4L7, EFCAB11, ELOA3BP, ELOA3DP, ELOA3P, EPN1, EPS8L3,
ERBB3, ERN2, ERVV-1, ETFB, F5, FAM153CP, FAM178B, FAM221A, FAM90A12, FAM90A23, FAM90A24, FAM90A4P, FARP1, FBXL18, FBXO17, FER1L4, FKBP10, FN3K, FTO, FUT2, FUT6, GABRE, GAGE2A, GAGE2E, GATAD1,
GEMIN6, GLRA3, GNE, GNRHR2, GOLGA8DP, GOLGA8EP, GPC3, GS1-393G12.13, GSG1, GTF2IRD1, GTF2IRD2, HCAR1, HERC2P5, HERC2P8, HFE, HMGN2P46, HNF4A, HRNR, IGFBP1, IGHVII-30-43, ITGA10, ITIH2, ITIH3, IZUMO2, KCNG4,
KIR3DX1, KLB, KRT18P4, KRTAP9-6, LDHBP1, LDLR, LRMDA, LRP5, LRRC36, LRTOMT, LTBR, MAS1, MATN3, MCF2L2, MED15P9, MEIS3, METTL21A, METTL2B, MICAL3, MOGAT3, MOK, MORN3, MPLKIP, MPV17L, MSH5,
MST1P2, MTCO1P25, MUC12, NBPF9, NKD1, NOTUM, NPAS2, NPFFR1, NPIPB11, NPIPB5, NUP214, NUTM2B, NUTM2D, NUTM2HP, OAZ3, OPA3, OPHN1, OR2A4, OR4F3, OR51B5, ORC4, ORC6, OTOA, P3H1, PCDHA9,
PCDHGA6, PCSK7, PDE11A, PDE4C, PEX26, PGM5P2, PI4KAP2, PKD1P6, PKLR, PLCXD1, PLEKHD1, PLEKHM1P1, PLOD3, POLR2J3, POM121L6P, PPP5D1P, PRAME, PROSER3, PRR19, PRSS27, PSMG4, PTGES3L, PTK6, PTPRH, QPCTL,
RELN, REXO1L1P, REXO1L6P, RHBG, RILPL1, RP1-34L19.1, RP11-1348G14.1, RP11-231C14.4, RP11-270M14.1, RP11-307A17.2, RP11-339B9.1, RP11-34P1.1, RP11-435I10.4, RP11-44D5.1, RP11-563H6.1, RP11-570L14.1, RP11-586D19.1, RP11-648O15.1, RP5-1000K24.2, RPL29P25, RPP14, RPS6KA5, RPS6P20, RRBP1, SCLY,
SEMA4G, SERPINA11, SERPIND1, SHROOM1, SHROOM4, SLC13A5, SLC27A5, SLC35E3, SLC44A3-AS1, SLC6A8, SLC9A4, SMTN, SPACA6, SPATA31A6, SPATA31A7, SPC25, SPDYE2, SPINK9, SPIRE2, SPRYD4, SSX1, ST3GAL2, STAP2, STRC, SYNJ2,
TBC1D3I, TFAP2B, TFAP4, TLCD2, TMEM105, TMEM116, TMEM145, TMEM192, TMEM213, TMEM266, TMEM44, TMEM78, TRIM41, TRIM73, TRPM4, TSLIG3C, TSSC2, TTLL3, TXNRD2, UBBP4, USP17L11, USP17L2, USP17L20, USP17L22, USP17L6P,
VENTXP3, WDR59, WDR90, WTIP, XKR9, XYLB, ZBTB3, ZBTB8B, ZKSCAN3, ZNF26, ZNF283, ZNF396, ZNF445, ZNF506, ZNF556, ZNF665, ZNF70, ZNF716, ZNF785, ZNF793, ZNF850, ZNF90P3, ZRSR2, ZYG11A

Gene list: WNK4 human kinase ARCHS4 coexpression
